# ZBTB33 (zinc finger and BTB domain containing 33)

Organism: Homo sapiens
Source: DoRothEA
Confidence scale: A (highest, curated) to E (lowest, predicted from motifs or co-expression)

Confidence B, positive mode of regulation (12):
- ZZZ3 (zinc finger ZZ-type containing 3)
- PURA (purine rich element binding protein A)
- SLC39A9 (solute carrier family 39 member 9)
- YOD1 (YOD1 deubiquitinase)
- IREB2 (iron responsive element binding protein 2)
- UBE2D3 (ubiquitin conjugating enzyme E2 D3)
- RBM15 (RNA binding motif protein 15)
- GTF2A1 (general transcription factor IIA subunit 1)
- NANP (N-acetylneuraminic acid phosphatase)
- CUL3 (cullin 3)
- LSM14A (LSM14A mRNA processing body assembly factor)
- RMI1 (RecQ mediated genome instability 1)
